EphrinB -> MAPK/JUN/FOS Signaling
Homo sapiens, Enrichr library Elsevier Pathway Collection

Set type: genes taking part in a curated pathway
Resource: http://www.transgene.ru/disease-pathways/

Genes (33):
AKT1, BCAR1, BRAF, CRK, DOCK1, EFNA3, EFNB1, EFNB2, EPHB1, EPHB2, EPHB3, FOS, FYN, JUN, MAP2K1, MAP2K2, MAP2K4, MAP2K7, MAP3K1, MAP3K7, MAP4K1, MAPK1, MAPK3, MAPK8, NCK2,
PAK1, PDPK1, PTK2, RAC1, RAF1, RAP1A, RAPGEF1, SRC
